# Gastroschisis

Organism: Homo sapiens
Source: Enrichr library Rare Diseases GeneRIF Gene Lists
Set type: genes associated with a disease
Resource: https://www.ncbi.nlm.nih.gov/gene/about-generif

Genes (12):
ADD1, AEBP1, CYP1A1, CYP1A2, F2, F5, ICAM1, MTHFR, NAT2, NOS3, NPPA, TGFB3
